Organism: Rattus norvegicus
Source: Alliance of Genome Resources disease annotations
Evidence codes: IEA electronic annotation

Associated genes (1):
- Fbxo38 (F-box protein 38): implicated via orthology, IEA based on FBXO38 (Hsa)

Disease: autosomal dominant distal hereditary motor neuronopathy 6
A distal hereditary motor neuropathy that has material basis in heterozygous mutation in the FBXO38 gene on 5q32.
Identifier: DOID:0111210
Synonyms: DHMN2D; DISTAL HEREDITARY MOTOR NEURONOPATHY 2D; distal hereditary motor neuronopathy, Harding type IID; distal hereditary motor neuronopathy type 2D; distal hereditary motor neuropathy, Harding type IID; distal hereditary motor neuropathy type IID
Parent terms: is a autosomal dominant distal hereditary motor neuronopathy
